Transcription factor: ZNF20 (zinc finger protein 20)
Species: Homo sapiens
Database: ChEA3 tissue library, innate immunity
Content: genes co-expressed with the factor in samples of this tissue

Co-expressed genes (300):
ANKRD62 AC063976.7 HTR3B RP11-382D8.5 ZNF662 RSPH10B DNAJC28 BTNL9 STKLD1 RPL21P122 RSPH10B2 YWHAQP5 TEX35 RHOXF2 NIPSNAP3B CELA3B RP11-804M7.1 SLC26A8 TERB1 AP4B1 TMEM210 MTO1 RPS6P20 MS4A10 ZFR2
AC005281.1 G6PC1 SPATA6L NUGGC RP11-15G8.1 CTSLP2 SLC14A2 RP1L1 POTEH ADRA1A UNGP1 CPB1 CTC-281F24.3 PODNL1 PIWIL1 RP11-270M14.1 AL049794.1 ONECUT3 RP5-1000K24.2 RP11-386I23.1 CTD-2026D20.3 CYP1A2 ZNF716 MOG RAD9B
TSPAN10 RP3-393P12.1 OR7D2 TMEM239 LYPD5 SYT12 CYP17A1 FLJ42102 FTLP6 MIA2 CHMP4C PLA2G4E CDHR4 RP11-99A14.1 EFCAB5 ZNF665 FSD2 TSLIG1 PPP1R13L POU5F2 CRX TCF23 AC008686.1 PKD1L2 SLC51A
RP11-153I24.5 PRR19 ZNF625 FRMPD2 PTCHD1 C2orf81 CD300LG AF111168.1 SLC16A4 PPP5D1P SIM2 ZNF724 RP11-455G16.1 NANOG RP11-44M6.3 SNX31 CCDC141 LIAS LRRC74B TRIM7 PTCD1 CYP4F8 ZNF208 TRIM73 WDR97
RP11-466F5.6 GPR18 HMCN2 CELA2A XXBAC-BCX105G6.12 HINFP SCN7A C10orf143 MYCBPAP CYP27C1 TAS2R4 AP4S1 FRMPD3 GCNT3 PLPP2 ZNF587P1 POU5F1B RP11-730A19.5 ZNF490 HYKK PCDH11Y F2RL3 C2orf42 ZNF850 STAP2
CTC-543D15.1 GEMIN2 VSIG1 FBXW10 AC073333.1 ASB4 CYP2C9 C1orf167 DHODH PTCD2 CTD-2206N4.4 ZNF383 MLANA TMEM213 ZNF556 AC019109.1 RBFOX3 TMPRSS11BNL AC107081.1 GINS3 AP006285.1 AP006285.2 MRPL48 ZIM3 FMO3
RP11-553N16.1 CEACAM22P GTF2IRD2 INSC MPLKIP ASPA CFAP299 HYAL4 FAM106A C12orf60 ZNF813 SLC28A2 EFCAB12 PSORS1C1 AC007347.1 MYH7B PDE11A FMO9P ZNF674 ZNF7 ACAD10 BEND2 TERB2 FBXO40 LCTL
AC083899.1 LMOD3 STPG1 RP11-313J2.1 TRIM38 RP3-499B10.3 CPN2 MROH8 ZNF430 MRPS17P1 CFAP107 HSD17B2 SYNE4 SLFN12L RP11-331G2.6 ADGRD2 MOBP RPS18P9 RP5-1198O20.5 TANGO6 ELMOD3 TRAPPC2 RP11-365F18.3 ZNF486 MTND4P30
TRPM6 UBE2Q2P1 RHD AL136097.1 AC009967.3 TMC2 ZNF695 RP1-296G17.3 AKR7L ZNF814 RP11-407P18.1 LMNTD1 IL16 ATP1A4 RP11-566K19.12 ZNF506 TLCD4 SACK1F SOWAHD MAP3K15 DOC2A C6orf132 GCM1 EFCAB3 GPLD1
PDE4C BRAT1 SNUPN GEMIN7 PCDHGA8 KLB ASB18 GRM7 CDKL1 CAPS SLC25A26 INGX ZNF321P PNPLA4 USHBP1 KCNK3 IYD PYGM XKR9 ACSL6 RP11-44F14.1 ZNF969P RPS11P7 HAUS7 FAM221A
RP13-93L13.2 FBXO48 NFS1 PLXDC1 C16orf95 HNF1A PABPC1P3 NPFFR1 MEIOC CCL28 AGBL1 RP11-124D2.7 ZNF429 EML6 TCEANC DUSP18 P2RX5-TAX1BP3 WDR93 ERMARD RP11-307A17.2 PLIN5 KIN ATG10 GTF2IP11 GTF2H2
RP11-390M11.1 PTPN3 TMEM154 FMO5 OLA1P3 PROM2 C4BPB TPD52L1 IGFL4 EFCAB6 BCAS4 ZNF454 STOML1 INO80C NEK5 RP3-449O17.1 ZNF844 C2CD3 FABP2 RP11-515E23.1 KIR3DX1 AKR1B10P2 AP5S1 RP11-111M22.2 VRK3
